Set: FGL1
Species: Homo sapiens
Database: Enrichr library BioPlex 2017
Set type: proteins that physically interact with the named protein or belong to its complex
Resource: http://bioplex.hms.harvard.edu/

Genes (60):
NUCB1, MAP1S, EPPK1, ARB2A, BORCS6, AARS2, TBC1D10A, CENPC, GTF2H1, GTF2H2, ALDH5A1, NSUN2, TUBE1, MAPRE2, MMADHC, UBA5, ANKLE2, ARHGEF2, NIPSNAP3A, SLTM, COL14A1, CMAS, GOLM1, NAXD, PLAT,
UBR1, COL4A2, OGFOD1, PLEKHA7, SPATS2L, FBXO38, PPIL2, DNM1L, NAA35, RBM6, TRIP6, EPS8, PXDN, DDB2, CWF19L2, ERCC3, LCMT2, TEDC2, ATXN2, RAVER1, BORCS5, NDUFS6, DCAF16, AMMECR1L, PPP1R1A,
ETHE1, TUT1, AFDN, PTGR3, TCF25, LSG1, TSR3, TUBD1, PTPN23, C1orf198
